Congenital adrenal hyperplasia due to 17-alpha-hydroxylase deficiency ORPHA:90793
Homo sapiens, Enrichr library Orphanet Augmented 2021

Set type: genes associated with a disease
Resource: http://www.orphadata.org/

Genes (101):
ABCA9, ABHD1, AC016712, AC073065, AC110926, ACSM2A, ACSM2B, AL049794, AMD1P4, AMY2B, ARSG, ATP1A4, BEND2, BEST1, C1orf167, C2orf92, C3orf62, C5AR1, C5AR2, CA5A, CARINH, CATIP, CATSPERG, CCDC158, CCDC30,
CCL16, CFAP74, CFAP97D1, CFLAR, CREBRF, CRX, CTRC, CYP17A1, CYP1A2, CYP3A43, CYSLTR1, DAPK2, DMAC2L, DOCK8-AS1, ETFBKMT, FCAR, G6PC1, GDPGP1, GPR155, GPR82, GTF2IRD2, HAMP, HNRNPA1P54, HSD17B13, HYPK,
IDO2, IGSF6, KCNMB1, KIR3DX1, KLHL33, KLRD1, LILRA2, LILRA5, LMOD3, LRMDA, MEFV, METTL21EP, MROH7, MYO15A, N4BP2L1, NUGGC, OR7D2, OR7E94P, PARP15, PLIN5, PPIAL4G, PRR23C, RBM22P2, RHD, RPL21P135,
SAG, SCAND2P, SCIMP, SHOX, SIGLEC11, SLC11A1, SLC14A2, SLC24A4, SLC25A34, SLC25A45, SLC26A8, SLC35E3, SLC36A2, SLC9A4, TCF23, TOGARAM2, TRIM72, TRIM73, UPB1, USHBP1, WHAMMP3, YWHAQP5, ZNF333, ZNF383, ZNF554,
ZNF556
